AMG 925
Homo sapiens, Probes & Drugs

Targets (6):
- CCNB1 (cyclin B1): biochemical pActivity 5.65
- CCND1 (cyclin D1): biochemical pActivity 8.1
- CDK1 (cyclin dependent kinase 1): biochemical pActivity 5.65
- CDK4 (cyclin dependent kinase 4): biochemical pActivity 8.62; cellular pActivity 7.64
- CDK6 (cyclin dependent kinase 6): biochemical pActivity 8.1
- FLT3 (fms related receptor tyrosine kinase 3): biochemical pActivity 9.0; cellular pActivity 8.3
